METHADONE HYDROCHLORIDE
Homo sapiens, Harmonizome dataset DGIdb Drug Targets 2026

Link: https://dgidb.org/results?searchType=drug&searchTerms=METHADONE HYDROCHLORIDE
Set type: drug
Association: protein-drug associations by data aggregation and curation
Measurement: association by data aggregation

Genes (31):
CRHBP, MYOCD, CRY1, CDH2, NECTIN4, TXNRD2, H2AX, KCNJ6, CCL11, ALDH5A1, POR, NR1I3, UGT2B7, NPY1R, TH, LEP, NPY5R, KCNE2, KCNE1, CYP2B6, COMT, NTRK2, ACHE, OPRM1, ABCB1,
BDNF, SLC6A4, NR3C1, OPRD1, OPRK1, CYP3A4
